ARID5A (AT-rich interaction domain 5A)
Homo sapiens, ChEA3 tissue library, heart

Content: genes co-expressed with the factor in samples of this tissue

Co-expressed genes (300):
CD84, TMEM151B, ZNG1B, ZNG1F, ZNG1C, FLG2, LIPI, BSND, TCF23, ZNG1A, ZNG1E, RC3H1, CFAP20DC, TUBD1, DTWD2, EXOSC1, KLHL28, SNX29, ATAD2, ARCN1, LSM5, SYT11, RASL10B, RSRC2, TRIM44,
CDON, ATG9A, SLCO1A2, RPLP0P2, MORN4, PLCE1, WDPCP, BTG2, SIRT5, SLC28A2, ADCY6, ADSL, FLOT2, RAB21, MAU2, LIN28B, RP11-286N22.8, POGZ, ITGA2B, HES7, TXLNB, COL16A1, ATXN3, EIF3C, CNOT2,
HBA2, TARDBP, SCAND3, APLP2, CFAP144P2, ACOD1, RP5-934G17.6, ZFP36, RTP5, KRTAP19-1, MTCO3P38, LINC02694, GH1, BCL3, DNAJA4, CCL8, KIR2DS4, THBD, KIR2DL4, CTD-3057O21.1, ADAMTS4, OR7E99P, RP11-12A2.1, IGKV1D-8, IL20,
DPRX, CTD-3187F8.15, PLA2G2F, CX3CL1, SLC2A7, DMP1, BATF3, RP11-813P10.2, IGKV6-21, DTX1, OASL, ATP5MC3, GADD45G, RP11-725G5.3, ODF1, FAM170B, LIPN, IGHV1OR15-1, RP11-294C11.4, RNF122, UBTFL5, NPM1P14, CCL3L1, RP11-347H15.1, AC073465.1,
CLLU1-AS1, TRBV19, SOCS3, AC233755.1, IGLV9-49, TRBV7-6, MTCO1P7, BRWD1P1, MAFK, TRAV4, EIF3KP3, IGHV1-46, AC008265.2, LHFPL7, RP1-229K20.5, IGKV1-13, IGLV3-12, XIRP1, IGHV3-19, RP11-120K18.3, RP11-744K17.3, CSRNP1, VSX2, AHCYP5, RP11-122G18.9,
NEURL3, IGKV2-40, YBX3P1, MOCS1P1, CXCL2, TNFRSF6B, MAP3K14, CSF3, S1PR4, RP11-388K12.3, CH17-212P11.5, PHF2P2, AC013444.1, TRAV21, AC008984.7, IGLV4-3, CCL4, TRBV29-1, TRBV2, FIGLA, IGKV2D-40, RP4-742C19.12, CTC-534B23.1, RPL21P66, ATP5MGP4,
IGHV1-24, CCNL1, IGLV3-16, USP9YP10, ICOS, LAIR2, CD300LB, TKTL2, MTCO1P20, KRTAP19-7, TCHH, FOXR2, C11orf96, KIR3DS1, OTX2P1, TRIM49B, RP11-1166P10.8, IL1RN, TRAV13-1, GPR25, OR10P1, TRAV29DV5, ETF1P3, TRAV13-2, FAM30B,
NLRP6, AC005722.4, AC136616.2, SOX10, TRBV18, IRF7, BMP15, ABCD1P5, CIMIP2C, NLRP9P1, FCN2, MMP27, TRBVB, ALG1L14P, TRAV23DV6, GNAT1, CYCSP35, RP11-925D8.3, KRTAP10-13P, TRBV20-1, TRAV12-2, TRAV9-2, AC005336.4, RP11-430C1.2, IGHV6-1,
AZGP1P2, TRBVA, IGHV1-58, NTSR2, IGLV1-36, RPL6P9, CH17-60O17.7, RP11-60C6.3, RP11-507J18.1, MTCYBP11, CSHL1, IGKV1D-27, PRELID2P1, RAD1P1, TUBB3P2, SPDYE14, RP11-345E19.2, RP11-263C16.2, BPIFA2, RPL6P5, GPR31, IGLV2-33, SMUG1P1, PEBP1P3, AC007562.1,
IGHV3OR16-6, RP6-22P16.1, RP11-812E19.9, IGHV1OR15-4, RP11-361C13.1, NDUFAF4P2, RP11-613F22.7, KRT37, SOX5P1, NR0B2, TRBJ1-6, GPR4, INS, CH17-224D4.1, MTCO1P39, MTND6P9, E2F6P4, IGKV3D-20, RP11-432N13.2, CH17-60O17.5, IFNA22P, KRT27, MTCO2P20, RP11-876N24.1, YAP1P2,
CLUHP5, HAUS4P1, TRBV6-2, RP11-169D4.3, RHBDF1P1, RP11-44N12.4, CDK2AP2P1, GZMB, AP001187.11, RP11-564C24.1, TRAV12-1, FEM1AP1, KYNUP2, IGLV2-28, RP11-46B11.2, RP11-241M13.2, IGKV1-8, RP11-719N22.1, PRLH, RP11-325K19.2, BOLA2P1, ZNF72BP, MTCO3P5, RPL23AP56, ZNF861P,
IGHJ1, TRAV20, CT45A7, CRYAB, CD5, HOMER2P2, FRMD8P1, TRBV23-1, TRAV1-2, CTD-2547E10.5, RP11-123C5.5, U82671.8, SPINT3, RP11-108B14.4, RP4-555N2.4, TEDDM2P, RP11-170L3.7, EI24P1, SUN5, FCRL4, CETN1, ADIPOR1P1, AC009237.5, TUFMP1, RP11-321E2.5
